Organism: Sus scrofa
Source: Gene Ontology annotations
Aspect: biological process
Evidence codes: IBA biological aspect of ancestor; IEA electronic annotation

Genes annotated directly (4):
- SLC6A14 (solute carrier family 6 member 14): involved in, IBA
- SLC6A20 (solute carrier family 6 member 20): involved in, IBA; IEA
- SLC6A5 (solute carrier family 6 member 5): involved in, IBA; IEA
- SLC6A7 (solute carrier family 6 member 7): involved in, IBA

GO term: glycine import across plasma membrane
The directed movement of glycine from outside of a cell, across the plasma membrane and into the cytosol.
Identifier: GO:1903804
Synonyms: glycine import into cell
Parent terms: is a glycine transport; is a amino acid import across plasma membrane; is a carboxylic acid transmembrane transport
